noradrenergic neuron development
Danio rerio, FishEnrichr library Phenotype GeneRIF

Set type: genes linked to the term through PubMed papers that mention both

Genes (10):
dla, pitx3, hdac1, lmx1bb, fgf8a, dld, nr4a2b, shha, hand2, tfap2a
